# Arundic acid

Organism: Homo sapiens
Source: DSigDB
Evidence: PubChem bioassay activity

Targets (1):
- AR (androgen receptor): Potency 26.6032 uM
